mitochondrial DNA depletion syndrome 13
Danio rerio, Alliance of Genome Resources disease annotations

A mitochondrial DNA depletion syndrome that is characterized by early infantile onset of encephalopathy, hypotonia, lactic acidosis, and severe global developmental delay, and has material basis in autosomal recessive inheritance of homozygous mutation in the F-box and leucine-rich repeat protein 4 gene on chromosome 6q16.

Identifier: DOID:0080131
Synonyms: FBXL4 deficiency; FBXL4-related condition; FBXL4-related encephalomyopathic mitochondrial DNA depletion syndrome; mitochondrial DNA depletion syndrome 13 (encephalomyopathic type); MTDPS13
Parent terms: is a autosomal recessive disease; is a mitochondrial DNA depletion syndrome; is a mitochondrial encephalomyopathy
Evidence codes: IEA electronic annotation; TAS traceable author statement

Associated genes (1):
- fbxl4 (F-box and leucine rich repeat protein 4): implicated via orthology, IEA based on FBXL4 (Hsa) | implicated, TAS (sa12470) PMID:35881484
